Organism: Danio rerio
Source: FishEnrichr library GO Biological Process 2018
Set type: genes annotated to a Gene Ontology biological process

Genes (53):
myot, atg13, atg7, zgc:172065, lmod1b, lmod2a, septin10, si:ch211-260e23, ache, tmod1, ttc39c, septin12, fzd2, smyd1b, tbc1d32, ift172, mustn1a, ift70, mapre3b, atxn2, intu, septin15, cep70, si:dkey-26i13, bbs4,
ehd3, tmod4, mapre3a, bbs7, ulk1b, bbs9, lmod1a, pcdh15a, ubxn10, parvaa, tmod2, actn2b, plk4, atg12, nudc, ablim3, wdr45b, si:ch211-71m22, parvab, tnnt3a, exoc5, lmod2b, cfap53, atg5, prox1a,
ift27, tnnt3b, dnaaf1

Gene list: myb
